Relations of Homo sapiens PTER in curated interaction databases, through Pathway Commons

PTER interacts with ABCE1 (BioGRID) [PMID 26344197]; BTF3 (BioGRID) [PMID 33961781]; CARTPT (BioGRID) [PMID 33961781]; CCT2 (BioGRID) [PMID 33961781]; CDKN2D (BioGRID) [PMID 33961781]; CHRNA7 (BioGRID) [PMID 33961781]; DNAJB3 (BioGRID) [PMID 33961781]; EFTUD2 (BioGRID) [PMID 28515276]; GJD4 (BioGRID) [PMID 33961781]; GSC2 (IntAct/BioGRID) [PMID 32296183]; HYAL3 (IntAct/BioGRID) [PMID 28514442, 33961781]; KHDRBS2 (IntAct/BioGRID) [PMID 28514442, 33961781]; LHFPL4 (BioGRID) [PMID 33961781]; LIPH (IntAct/BioGRID) [PMID 26186194, 28514442, 33961781]; MAP4K3 (BioGRID) [PMID 36736316]; MAP4K5 (BioGRID) [PMID 36736316]; MCM2 (BioGRID) [PMID 25963833]; MRM3 (IntAct/BioGRID) [PMID 28514442, 33961781]; MT2A (BioGRID) [PMID 33961781]; MTPN (BioGRID) [PMID 33961781]; NPDC1 (IntAct/BioGRID) [PMID 26186194, 28514442, 33961781]; NR3C1 (BioGRID) [PMID 31182584]; PDCL3 (BioGRID) [PMID 33961781]; PLEKHA4 (BioGRID) [PMID 31091453]; PRKDC (BioGRID) [PMID 22939629].
PTER interacts with S1PR2 (IntAct/BioGRID) [PMID 28514442, 33961781]; SERBP1 (BioGRID) [PMID 33961781]; SF3B3 (BioGRID) [PMID 33961781]; SHISA6 (BioGRID) [PMID 33961781]; SNX3 (BioGRID) [PMID 33961781]; TEKT2 (IntAct/BioGRID) [PMID 26186194, 28514442, 33961781]; TIMM10 (BioGRID) [PMID 33961781]; TMEM263 (BioGRID) [PMID 33961781]; TMEM51 (IntAct/BioGRID) [PMID 26186194, 28514442, 33961781]; UBXN6 (BioGRID) [PMID 33961781]; XRCC5 (BioGRID) [PMID 22939629]; YWHAG (IntAct/BioGRID) [PMID 36931259].